Organism: Mus musculus
Source: Enrichr library KOMP2 Mouse Phenotypes 2022
Set type: genes associated with a phenotype
Resource: https://www.mousephenotype.org/

Genes (21):
- Nr1h4 (nuclear receptor subfamily 1, group H, member 4)
- Prkcz (protein kinase C, zeta)
- Snf8 (SNF8, ESCRT-II complex subunit, homolog (S. cerevisiae))
- Mdn1 (midasin AAA ATPase 1)
- Cgas (cyclic GMP-AMP synthase)
- Mtmr14 (myotubularin related protein 14)
- Vcf1 (VCP nuclear cofactor family member 1)
- Atp8a1 (ATPase phospholipid transporting 8A1)
- Trmo (tRNA methyltransferase O)
- Mysm1 (myb-like, SWIRM and MPN domains 1)
- Elk4 (ETS transcription factor ELK4)
- Epc1 (enhancer of polycomb homolog 1)
- Ago1 (argonaute RISC catalytic subunit 1)
- Arhgef4 (Rho guanine nucleotide exchange factor 4)
- Mrps35 (mitochondrial ribosomal protein S35)
- Pgd (phosphogluconate dehydrogenase)
- Mbtd1 (mbt domain containing 1)
- Sparc (secreted acidic cysteine rich glycoprotein)
- Stx8 (syntaxin 8)
- Nfkb1 (nuclear factor of kappa light polypeptide gene enhancer in B cells 1, p105)
- Cntfr (ciliary neurotrophic factor receptor)

Gene set: Increased Lactate Dehydrogenase Level (MP:0002944)
